Organism: Drosophila melanogaster
Source: FlyEnrichr library GO Biological Process GeneRIF
Set type: genes linked to the term through PubMed papers that mention both

Genes (22):
- me31B (maternal expression at 31B)
- sau (sauron)
- Cog7 (Component of oligomeric golgi complex 7)
- ncd (non-claret disjunctional)
- Nedd4 (Nedd4)
- crb (crumbs)
- MCU (Mitochondrial calcium uniporter)
- dsb (debris buster)
- asp (abnormal spindle)
- serp (serpentine)
- 192347
- Rap1 (Rap1 GTPase)
- cno (canoe)
- Rab1 (Rab1)
- mud (mushroom body defect)
- Arp1 (Actin-related protein 1)
- osk (oskar)
- Egfr (Epidermal growth factor receptor)
- Rab2 (Rab2)
- mir-1 (mir-1 stem loop)
- mts (microtubule star)
- fkh (fork head)

Gene set: regulation of intracellular protein transport (GO:0033157)
